ethanolamine-phosphate cytidylyltransferase activity
Gallus gallus, Gene Ontology annotations

Catalysis of the reaction: CTP + ethanolamine phosphate = diphosphate + CDP-ethanolamine.

Identifier: GO:0004306
Synonyms: CTP:ethanolamine-phosphate cytidylyltransferase activity; phosphoethanolamine cytidylyltransferase activity
Parent terms: is a cytidylyltransferase activity
Aspect: molecular function
Evidence codes: IBA biological aspect of ancestor; IEA electronic annotation

Genes annotated directly (1):
- PCYT2 (phosphate cytidylyltransferase 2, ethanolamine): enables, IEA; IBA
